Transcription factor: VAX2 (ventral anterior homeobox 2)
Species: Homo sapiens
Database: ChEA3 tissue library, skin
Content: genes co-expressed with the factor in samples of this tissue

Co-expressed genes (300):
RP11-417B4.3, RP11-5P18.1, AC098826.4, KB-1125A3.10, MAGEC3, RPS21P1, RP11-641A6.5, GNGT2, XBP1P1, LRP3, PGAM1P1, RP5-1052M9.1, BAX, ZNF428, AKT1, AC108938.3, CCDC106, ACOT4, SZRD1, ARHGDIA, NAGLU, BRCC3P1, RPEP4, ZNF358, SSBP4,
RAB5C, RP11-356I18.1, URM1, FBXW5, CENPB, RCC1L, GPAA1, PIK3R2, TMEM198, ISOC2, OAZ1, PBX4, GPR137, STUB1, WEE2, FKBP8, MGAT4B, MBD3, PKN1, TP53I13, TATDN1P1, SCAND1, CDIPT, RAB1B, TWF2,
TSSC4, SLC4A2, PRR7, GNB2, NSMF, MAZ, PLOD3, COPE, GRINA, MRPL12, TSPAN4, PIN1, THPO, CORO1B, CAPNS1, UBTD1, OTOS, VAT1, MAF1, TMUB1, PSKH1, LRRC45, ANXA6, MAP2K2, WIZ,
ZBTB45, SEPTIN9, GPX1, C1DP4, TFPT, ELK1, MRPL41, SELENON, ARF1, MGAT5B, UBE2M, TMEM121, PHC2, HOXC5, SNX17, LRFN4, CD99L2, DIRAS1, PGAP6, DPP7, AC018755.16, SNX8, TMEM129, ZNF837, DOHH,
FAM89B, RBM42, CALM3, YIF1A, SCYL1, SNAPC2, ASB15, NHLRC4, ABHD12, SCARF2, TSEN34, MPDU1, ARL6IP4, CHPF, C8orf82, HOXB2, MPG, PPP1R12C, CD81, AKR7A2, B3GALT6, SIGMAR1, IMPDH1P6, MAD1L1, MTCH1,
TSC22D4, TRIP6, MRPS34, PPP5C, GYS1, SORBS3, RALY, NAPA, KCTD17, ATAD3A, COPRS, DDX49, BTBD2, USF2, FASTK, TBCB, PEX10, ALG1L7P, MXD4, CRTAP, CYP51A1P3, SGTA, SDF4, RFNG, CUEDC1,
SENP3, HPCAL1, EMP3, PRXL2B, PELI3, WDR81, RPS19BP1, FLOT1, CTB-50L17.10, LMAN2, ZNF205, AKT1S1, SUMO3, STARD3, GNL1, STX10, CFL1, ACADS, MCRIP1, MZT2B, FNDC10, YKT6, AGPAT2, MMP17, CMTM3,
RP11-603B13.1, RAB11FIP3, ZNF653, OGFR, FAM86GP, GTPBP6, PIGQ, SNTA1, LMF2, WDR88, H2AX, PPP1R37, SLC38A10, APBB1, HM13, PLEKHM2, MON1A, RNF11P2, PCDHGA12, GNAI2, RP11-411G7.2, COPG1, FZR1, NUCB1, TTYH3,
SLC25A6, CYB5R3, HMG20B, DAP, PPP6R1, SDHAF1, ADRM1, NRGN, LZTS2, POLR2E, PCBP4, GDI1, CLPTM1, HOXB7, NFKBIL1, FAM222A, GYPC, GNA11, TMEM115, ZNF787, ZDHHC1, RASA3, TSPAN17, B4GALT2, UBE2S,
PDXP, ABHD16B, IRF2BP1, PIGS, INO80E, CDK16, ZNF777, SRM, AP2S1, UCK1, RTL8C, TMEM250, ZFYVE27, RPP25, CTSZ, TMEM120A, GFER, MYDGF, DAPK3, SHISA4, ENTREP3, RP11-577H5.5, MRPS11P1, DEAF1, CSNK1G2,
EFNB3, SLC39A7, TAB1, B3GAT3, PTPA, SLC35B2, GPS1, METRN, INF2, RABAC1, GPAT4, STK11, ATP6AP1, AP000351.3, BAIAP2L2, CYGB, TMEM240, MICAL1, OGFOD2, PGLS, NCS1, BAD, CDC37, TMEM160, AP1S1,
NCDN, SPNS1, CTDNEP1, POMGNT1, ARPC1B, VEGFB, TRMT61A, SPHK2, AMDHD2, C1orf216, G6PD, MGAT1, CCNQ, C11orf24, CAVIN3, RAB32, CLCN7, LRWD1, NBL1, TAF6L, PTOV1, TADA3, PCDHGC3, VPS26B, CLEC11A
